Abnormality Of The Antihelix
Homo sapiens, Harmonizome dataset DisGeNET Gene-Disease Associations

An abnormality of the antihelix. (Human Phenotype Ontology, HP_0009738)

Link: https://www.disgenet.org/browser/0/1/0/C4021395
Set type: disease
Association: gene-disease associations curated from genetic association studies
Measurement: genetic association by data aggregation from genome-wide association and other genetic association studies

Genes (17):
- EFTUD2 (elongation factor Tu GTP binding domain containing 2)
- EVC (EvC ciliary complex subunit 1)
- EVC2 (EvC ciliary complex subunit 2)
- EYA1 (EYA transcriptional coactivator and phosphatase 1)
- FGFR2 (fibroblast growth factor receptor 2)
- FGFR3 (fibroblast growth factor receptor 3)
- FOXG1 (forkhead box G1)
- KAT6B (lysine acetyltransferase 6B)
- KCTD1 (potassium channel tetramerization domain containing 1)
- LIG4 (DNA ligase 4)
- MECP2 (methyl-CpG binding protein 2)
- NSUN2 (NOP2/Sun RNA methyltransferase 2)
- PAX1 (paired box 1)
- RAB3GAP1 (RAB3 GTPase activating protein catalytic subunit 1)
- RAB3GAP2 (RAB3 GTPase activating non-catalytic protein subunit 2)
- TWIST1 (twist family bHLH transcription factor 1)
- XYLT2 (xylosyltransferase 2)
